Gene set: Imipramine
Species: Homo sapiens
Database: Harmonizome dataset CTD Gene-Chemical Interactions
Description: A dibenzoazepine that is 5H-dibenzo[b,f]azepine substituted by a 3-(dimethylamino)propyl group at the nitrogen atom. (Chemical Entities of Biological Interest Ontology, CHEBI_47499)
Link: http://ctdbase.org/detail.go?type=chem&acc=D007099
Set type: chemical
Association: gene-chemical associations by manual literature curation
Measurement: association by literature curation

Genes (37):
- ACHE (acetylcholinesterase (Yt blood group))
- ADRB1 (adrenoceptor beta 1)
- ADRB2 (adrenoceptor beta 2)
- ALB (albumin)
- BDNF (brain derived neurotrophic factor)
- CASP3 (caspase 3)
- CASP7 (caspase 7)
- CAT (catalase)
- CREB1 (cAMP responsive element binding protein 1)
- CRH (corticotropin releasing hormone)
- CYP1A2 (cytochrome P450 family 1 subfamily A member 2)
- CYP2C19 (cytochrome P450 family 2 subfamily C member 19)
- CYP2D6 (cytochrome P450 family 2 subfamily D member 6 (gene/pseudogene))
- CYP3A4 (cytochrome P450 family 3 subfamily A member 4)
- DNAJC5 (DnaJ heat shock protein family (Hsp40) member C5)
- GSTP1 (glutathione S-transferase pi 1)
- HMBS (hydroxymethylbilane synthase)
- HSPA8 (heat shock protein family A (Hsp70) member 8)
- KCNH1 (potassium voltage-gated channel subfamily H member 1)
- KCNH2 (potassium voltage-gated channel subfamily H member 2)
- KCNN2 (potassium calcium-activated channel subfamily N member 2)
- MAPK1 (mitogen-activated protein kinase 1)
- MAPK3 (mitogen-activated protein kinase 3)
- NTRK2 (neurotrophic receptor tyrosine kinase 2)
- ORM2 (orosomucoid 2)
- PARP1 (poly(ADP-ribose) polymerase 1)
- PLCG1 (phospholipase C gamma 1)
- POMC (proopiomelanocortin)
- SLC22A2 (solute carrier family 22 member 2)
- SLC22A3 (solute carrier family 22 member 3)
- SLC47A1 (solute carrier family 47 member 1)
- SLC6A4 (solute carrier family 6 member 4)
- SREBF1 (sterol regulatory element binding transcription factor 1)
- SREBF2 (sterol regulatory element binding transcription factor 2)
- TAC1 (tachykinin precursor 1)
- TNF (tumor necrosis factor)
- UGT1A4 (UDP glucuronosyltransferase family 1 member A4)
